# farnesyl diphosphate metabolic process

Organism: Arabidopsis thaliana
Source: Gene Ontology annotations
Aspect: biological process
Evidence codes: IBA biological aspect of ancestor; IDA direct assay; IEA electronic annotation

The chemical reactions and pathways involving farnesyl diphosphate, an intermediate in carotenoid, sesquiterpene, squalene and sterol biosynthesis, as well as a substrate in protein farnesylation.

Genes annotated directly (5):
- FCLY (farnesylcysteine lyase): acts upstream of or within, IDA PMID:17425716
- TPS13 (terpenoid synthase 13): acts upstream of or within, IDA PMID:16297850
- SQS2 (squalene synthase 2): involved in, IEA; IBA
- TPS12 (terpenoid synthase 12): acts upstream of or within, IDA PMID:16297850
- SQS1 (squalene synthase 1): involved in, IEA; IBA

Further genes annotated to more specific terms (13):
- AT2G18620 (Terpenoid synthases superfamily protein)
- AT3G14510 (Polyprenyl synthetase family protein)
- AT3G14530 (Terpenoid synthases superfamily protein)
- AT3G20160 (Terpenoid synthases superfamily protein)
- AT3G29430 (Terpenoid synthases superfamily protein)
- AT3G32040 (Terpenoid synthases superfamily protein)
- FPS1 (farnesyl diphosphate synthase 1)
- FPS2 (farnesyl diphosphate synthase 2)
- GGPS1 (geranylgeranyl pyrophosphate synthase 1)
- GGPS2 (geranylgeranyl pyrophosphate synthase 2)
- GGPS3 (geranylgeranyl pyrophosphate synthase 3)
- GGPS4 (geranylgeranyl pyrophosphate synthase 4)
- GGPS6 (geranylgeranyl pyrophosphate synthase 6)

Identifier: GO:0045338
Synonyms: farnesyl diphosphate metabolism
Parent terms: is a phospholipid metabolic process; is a terpenoid metabolic process
Child terms with annotated genes: trans, trans-farnesyl diphosphate biosynthetic process (13)
